Gene list: LNCaP-Clone-FGC
Species: Homo sapiens
Database: Harmonizome dataset GDSC Cell Line Gene Expression Profiles
Description: disease: carcinoma (prostate primary) (Cell Line Ontology, CLO_0007366)
Set type: cell line
Association: gene-cell line associations by differential expression of gene across cell lines
Measurement: gene expression by microarray

High expression (218):
KLK3, FOLH1B, KDM6A, RLN1, FOLH1, KLK2, LUZP2, NKX3-1, PRKD1, SORD, AMD1, KCNN2, CPNE3, SLC30A4, PPP3CA, ALOX15, ECH1, TMPRSS2, AR, PLPP1, SLC22A3, GNL3, ABHD2, RDH11, NCAM2,
MPI, ADAM2, PRKACB, FECH, NUP93, NAAA, MCCC2, MYO6, CENPN, HERC3, HPR, HPN, CYP2C9, CCNG2, PEX10, MANEA, EXOSC7, TRIM68, SPON2, ALDH6A1, RNF41, ST7, HOXB13, GNMT, DEGS1,
ZBTB16, SLC25A10, HSD17B4, BNIP3, ACY1, RLN2, OXSM, TSC2, CKB, MAOA, MPC2, GMPPB, IVD, DCXR, ADAM7, CDK19, PPP2R2A, IP6K2, CHPT1, ROGDI, FAAH, OAZ3, DCAF6, SENP6, STXBP5L,
EDA, ERI2, MAPK6, NVL, MTARC1, DNASE2B, UGT2B15, DIO1, RNF10, COXFA4L2, VWF, LPAR3, ARHGAP6, TKFC, STEAP1, ACP3, SRSF9, THRAP3, FOXA1, HSPA1L, PRUNE2, CTPS2, CNDP2, TBL1Y, RWDD2A,
CERS4, PGC, SCAMP4, RAB26, NUDT2, MB, PCOTH, NFIX, USP9Y, HOMER2, HYPK, PPFIA2, POLD2, ENDOG, RPL10L, EFNA5, TM7SF2, SLITRK3, APEH, TMEM134, SIL1, ACADVL, ANK3, NDUFA7, MYOD1,
EHF, NLRX1, STX17, PHKB, GFOD2, PLEKHB1, TTTY15, TRPM4, CYB5A, ATPAF2, HNRNPL, SNHG14, GULP1, PEG3, ABCC4, NALF2, SUOX, ADAM18, GNG13, MED18, LRBA, STAP2, SETMAR, DSC2, TRMU,
ARHGAP28, TEX264, TBX3, GTF2A1, H2BC21, ECHS1, SCAMP1, PRR7, SLC25A11, TTLL1, CLPP, PLA2G2A, ACACA, UGT2B17, MIPEP, GAMT, VPS37C, ADCK2, H3C10, ST3GAL1, GUCY1A1, ZNF419, HOOK2, BCKDK, ARG2,
REPS2, NPRL2, WSB2, MRPL40, DENND1A, XPO6, FRMPD1, HSD17B8, TREX1, GPI, EPHX2, THTPA, ENDOD1, TXNRD2, GDF15, FAN1, ZNF32, WDR7, ADRB2, MMP16, PPP1R10, PYCR3, TRIM48, MLST8, PITPNA,
EVX1, PCCB, ZNF143, GSTZ1, NDUFV2, TGM3, EFNA3, PLA2G6, BBS4, CAB39L, RUVBL1, SLC44A4, ANGPT2, LRRC20, AP2A2, BARD1, ATP6V0E2, FASN

Low expression (143):
- CLPTM1 (CLPTM1 regulator of GABA type A receptor forward trafficking)
- MSH2 (mutS homolog 2)
- CTSS (cathepsin S)
- FBRS (fibrosin)
- SPTBN1 (spectrin beta, non-erythrocytic 1)
- AGPAT4 (1-acylglycerol-3-phosphate O-acyltransferase 4)
- MMRN2 (multimerin 2)
- PHTF1 (putative homeodomain transcription factor 1)
- SERTAD2 (SERTA domain containing 2)
- PIK3CA (phosphatidylinositol-4,5-bisphosphate 3-kinase catalytic subunit alpha)
- ANXA2 (annexin A2)
- FASLG (Fas ligand)
- MOB1A (MOB kinase activator 1A)
- SLC35D1 (solute carrier family 35 member D1)
- ERN2 (endoplasmic reticulum to nucleus signaling 2)
- ZNF22 (zinc finger protein 22)
- ARSJ (arylsulfatase family member J)
- MOB3B (MOB kinase activator 3B)
- ATP10D (ATPase phospholipid transporting 10D (putative))
- CTSC (cathepsin C)
- NMT1 (N-myristoyltransferase 1)
- ZBTB33 (zinc finger and BTB domain containing 33)
- PLD1 (phospholipase D1)
- CHST8 (carbohydrate sulfotransferase 8)
- TIAM1 (TIAM Rac1 associated GEF 1)
- MAP3K7 (mitogen-activated protein kinase kinase kinase 7)
- DPYD (dihydropyrimidine dehydrogenase)
- FBP2 (fructose-bisphosphatase 2)
- FABP7 (fatty acid binding protein 7)
- EML4 (EMAP like 4)
- FGF23 (fibroblast growth factor 23)
- JAK1 (Janus kinase 1)
- FLI1 (Fli-1 proto-oncogene, ETS transcription factor)
- ARPC2 (actin related protein 2/3 complex subunit 2)
- ABO (ABO, alpha 1-3-N-acetylgalactosaminyltransferase and alpha 1-3-galactosyltransferase)
- SMYD2 (SET and MYND domain containing 2)
- RPA4 (replication protein A4)
- TLE4 (TLE family member 4, transcriptional corepressor)
- EPHA5 (EPH receptor A5)
- SERPINH1 (serpin family H member 1)
- OPRPN (opiorphin prepropeptide)
- GATA3 (GATA binding protein 3)
- CCDC102B (coiled-coil domain containing 102B)
- MED14 (mediator complex subunit 14)
- KRTAP4-7 (keratin associated protein 4-7)
- NTS (neurotensin)
- CERK (ceramide kinase)
- GPATCH8 (G-patch domain containing 8)
- SLC7A5 (solute carrier family 7 member 5)
- ZNF516 (zinc finger protein 516)
- SLC20A2 (solute carrier family 20 member 2)
- HEY2 (hes related family bHLH transcription factor with YRPW motif 2)
- ANXA2P2 (annexin A2 pseudogene 2)
- SCHIP1 (schwannomin interacting protein 1)
- OSBPL9 (oxysterol binding protein like 9)
- BGN (biglycan)
- ZCCHC4 (zinc finger CCHC-type containing 4)
- BNC2 (basonuclin zinc finger protein 2)
- PLXND1 (plexin D1)
- NAB1 (NGFI-A binding protein 1)
- WAPL (WAPL cohesin release factor)
- DUSP11 (dual specificity phosphatase 11)
- HTR3A (5-hydroxytryptamine receptor 3A)
- TMSB10 (thymosin beta 10)
- GRIP2 (glutamate receptor interacting protein 2)
- EGFL6 (EGF like domain multiple 6)
- FCAR (Fc alpha receptor)
- TENT5A (terminal nucleotidyltransferase 5A)
- MVP (major vault protein)
- CHRNA4 (cholinergic receptor nicotinic alpha 4 subunit)
- HDAC9 (histone deacetylase 9)
- SSPN (sarcospan)
- PAX8 (paired box 8)
- PLEKHA2 (pleckstrin homology domain containing A2)
- TGFB3 (transforming growth factor beta 3)
- ANXA1 (annexin A1)
- IFNA14 (interferon alpha 14)
- TDO2 (tryptophan 2,3-dioxygenase)
- GSTP1 (glutathione S-transferase pi 1)
- PRR4 (proline rich 4)
- SLCO1B3 (solute carrier organic anion transporter family member 1B3)
- RGS20 (regulator of G protein signaling 20)
- PTGS2 (prostaglandin-endoperoxide synthase 2)
- LUZP1 (leucine zipper protein 1)
- ARHGEF3 (Rho guanine nucleotide exchange factor 3)
- HIC2 (HIC ZBTB transcriptional repressor 2)
- TMEM50A (transmembrane protein 50A)
- BAG4 (BAG cochaperone 4)
- EXOC2 (exocyst complex component 2)
- NOC3L (NOC3 like DNA replication regulator)
- UGGT1 (UDP-glucose glycoprotein glucosyltransferase 1)
- SCGB1A1 (secretoglobin family 1A member 1)
- NPHS1 (NPHS1 adhesion molecule, nephrin)
- CDKL3 (cyclin dependent kinase like 3)
- CD55 (CD55 molecule (Cromer blood group))
- CCN2 (cellular communication network factor 2)
- PTPRS (protein tyrosine phosphatase receptor type S)
- DIS3 (DIS3 exosome endoribonuclease and 3'-5' exoribonuclease)
- TIPARP (TCDD inducible poly(ADP-ribose) polymerase)
- TPK1 (thiamin pyrophosphokinase 1)
- SNTB1 (syntrophin beta 1)
- EMP1 (epithelial membrane protein 1)
- CARD9 (caspase recruitment domain family member 9)
- IQGAP1 (IQ motif containing GTPase activating protein 1)
- PSTPIP1 (proline-serine-threonine phosphatase interacting protein 1)
- SYF2 (SYF2 pre-mRNA splicing factor)
- ETV4 (ETS variant transcription factor 4)
- DPY19L1 (dpy-19 like C-mannosyltransferase 1)
- ITGB1BP1 (integrin subunit beta 1 binding protein 1)
- DYSF (dysferlin)
- RRAD (RRAD, Ras related glycolysis inhibitor and calcium channel regulator)
- THAP9 (THAP domain containing 9)
- BTN2A3P (butyrophilin subfamily 2 member A3, pseudogene)
- EHD1 (EH domain containing 1)
- ADGRA2 (adhesion G protein-coupled receptor A2)
- PARP6 (poly(ADP-ribose) polymerase family member 6)
- ENPP2 (ectonucleotide pyrophosphatase/phosphodiesterase 2)
- TMLHE (trimethyllysine hydroxylase, epsilon)
- TNFRSF1B (TNF receptor superfamily member 1B)
- NR0B2 (nuclear receptor subfamily 0 group B member 2)
- PAK1 (p21 (RAC1) activated kinase 1)
- GRM8 (glutamate metabotropic receptor 8)
- SLA (Src like adaptor)
- FABP3 (fatty acid binding protein 3)
- NNT (nicotinamide nucleotide transhydrogenase)
- CCNJL (cyclin J like)
- PAM (peptidylglycine alpha-amidating monooxygenase)
- MAPRE1 (microtubule associated protein RP/EB family member 1)
- DPP6 (dipeptidyl peptidase like 6)
- MID1 (midline 1)
- AP3B1 (adaptor related protein complex 3 subunit beta 1)
- TENM2 (teneurin transmembrane protein 2)
- FCHSD2 (FCH and double SH3 domains 2)
- LTN1 (listerin E3 ubiquitin protein ligase 1)
- ACSL4 (acyl-CoA synthetase long chain family member 4)
- SOS1 (SOS Ras/Rac guanine nucleotide exchange factor 1)
- FLG (filaggrin)
- NME4 (NME/NM23 nucleoside diphosphate kinase 4)
- KLF6 (KLF transcription factor 6)
- FST (follistatin)
- IRF9 (interferon regulatory factor 9)
- CDK17 (cyclin dependent kinase 17)
- CEBPZ (CCAAT enhancer binding protein zeta)
